Organism: Saccharomyces cerevisiae S288C
Source: Gene Ontology annotations (part 2 of 2)
Aspect: cellular component
Evidence codes: HDA high-throughput direct assay; IBA biological aspect of ancestor; IC inferred by curator; IDA direct assay; IEA electronic annotation; IEP expression pattern; IMP mutant phenotype; IPI physical interaction; ISS sequence or structural similarity; NAS non-traceable author statement; RCA reviewed computational analysis; TAS traceable author statement

Genes annotated directly, continued:
- YPR159C-A: located in, HDA PMID:26928762
- RDI1: is active in, IBA | located in, IDA PMID:10066831; HDA PMID:26928762
- SPR3: located in, HDA PMID:26928762
- PRE2: is active in, IBA | located in, HDA PMID:26928762
- PAP2: located in, IDA PMID:22932476
- YNCK0014W: located in, IC PMID:9023104
- ACC1: is active in, RCA | located in, HDA PMID:26928762
- PRP19 (E3 ubiquitin-protein ligase PRP19): located in, IDA PMID:22932476
- TDH3: is active in, IDA PMID:11158358; IBA; RCA | located in, IDA PMID:11158358; HDA PMID:26928762; IEA
- GCS1: located in, HDA PMID:26928762
- YSC84: located in, HDA PMID:26928762
- CWP2: located in, HDA PMID:26928762
- YNCB0012W: located in, IC PMID:9023104
- ATG12: located in, IDA PMID:11897782; HDA PMID:26928762
- SEM1: located in, IDA PMID:9927667
- GPA2: located in, HDA PMID:26928762
- SPT2: located in, IDA PMID:22932476
- TMA19: is active in, IBA | located in, IDA PMID:16806052
- AZF1: located in, IDA PMID:22932476; IEA
- MED2: located in, IDA PMID:22932476
- ALY2: is active in, IBA | located in, HDA PMID:26928762
- YNCJ0019C: located in, IC PMID:9023104
- SQT1: located in, IDA PMID:9271392
- RKM3: is active in, IBA | located in, IDA PMID:22932476
- SKO1: located in, IDA PMID:11500510
- POP8: located in, IDA PMID:22932476
- TSR4: located in, IDA PMID:31062022; IEA
- SRP1: located in, IDA PMID:7622450
- YNCM0010W: located in, IC PMID:9023104
- ABD1: located in, IDA PMID:22932476
- RAD27: located in, IDA PMID:22932476
- JJJ1: located in, IDA PMID:17242366; HDA PMID:26928762
- HRR25: located in, HDA PMID:26928762
- SUF23: located in, IC PMID:9023104
- YNCG0031W: located in, IC PMID:9023104
- YNCD0021C: located in, IC PMID:9023104
- YNCJ0002C: located in, IC PMID:9023104
- YNCM0027W: located in, IC PMID:9023104
- YNCN0011W: located in, IC PMID:9023104
- SPT3 (transcriptional regulator SPT3): located in, IDA PMID:22932476
- PBP1: located in, IDA PMID:15082763
- IMT4: located in, IC PMID:9023104
- FES1: located in, IDA PMID:12052876
- DRE2: located in, IDA PMID:18625724; IDA PMID:19194512; TAS
- SUF4: located in, IC PMID:9023104
- YHR214C-E (uncharacterized protein): is active in, IDA PMID:40704575
- ADE17: is active in, IBA; RCA | located in, IDA PMID:10877846; IEA
- YNCJ0029W: located in, IC PMID:9023104
- IRA2: located in, HDA PMID:26928762
- SEC9: located in, HDA PMID:26928762
- SUF10: located in, IC PMID:9023104
- EGH1: located in, IDA PMID:26116408; IEA
- YHR131C: located in, HDA PMID:26928762
- MEF2: located in, HDA PMID:26928762
- NBP35: is active in, IBA | located in, IDA PMID:17401378; TAS
- YNCM0007C: located in, IC PMID:9023104
- SYF1 (mRNA splicing protein SYF1): located in, IDA PMID:22932476
- TRN1: located in, IC PMID:9023104
- GET3: located in, HDA PMID:26928762; TAS
- TGA1: located in, IC PMID:9023104
- RVS161: located in, HDA PMID:26928762
- YNCG0008W: located in, IC PMID:9023104
- YNCM0025C (tRNA-Lys): located in, IDA PMID:8915539
- SYF2: located in, IDA PMID:22932476
- MOD5: located in, IDA PMID:9872948; TAS
- SOD1: is active in, IDA PMID:36630448; RCA | located in, IDA PMID:11500508
- SSA2: is active in, IBA | located in, IDA PMID:16806052
- NMT1: is active in, IBA | located in, IDA PMID:1544917
- CSR1: located in, IDA PMID:12869188; HDA PMID:26928762
- YNCH0015W: located in, IC PMID:9023104
- YNCP0008C: located in, IC PMID:9023104
- YNCJ0008W (tRNA-Arg): located in, IC PMID:9023104
- TRS85: located in, HDA PMID:26928762
- YNCK0010W (tRNA-Trp): located in, IC PMID:9023104
- RIC1 (Ric1p): is active in, IBA | located in, HDA PMID:26928762
- YOR302W: located in, IC PMID:10608810
- SGF73: located in, IDA PMID:22932476
- HMF1: is active in, IBA | located in, IDA PMID:11003673
- TAP42: is active in, IBA | located in, IDA PMID:16874307
- FAD1: is active in, RCA | located in, IDA PMID:34575116; IEA
- YNCG0036W: located in, IC PMID:9023104
- YNCM0009C (tRNA-Ser): located in, IC PMID:9023104
- RIM8: is active in, IBA | located in, HDA PMID:26928762
- YNCJ0011W: located in, IC PMID:9023104
- VPS74: is active in, IBA | located in, IDA PMID:18410729; IEA
- SEC17 (alpha-soluble NSF attachment protein SEC17): located in, IDA PMID:8636207
- VEL1: located in, IDA PMID:11935221; IEA
- YNCL0051C: located in, IC PMID:9023104
- YNCI0004W: located in, IC PMID:9023104
- GLK1: is active in, IBA; RCA | located in, HDA PMID:14562095
- YNCK0012C: located in, IC PMID:9023104
- YNCO0031W: located in, IC PMID:9023104
- AAN1: located in, IDA PMID:35577788
- YNCH0010C: located in, IC PMID:9023104
- YNCD0008W: located in, IC PMID:9023104
- YNCB0015W: located in, IC PMID:9023104
- YNCL0004C (tRNA-Ala): located in, IC PMID:9023104
- GEA2: located in, HDA PMID:26928762; IEA
- CCZ1: located in, HDA PMID:26928762
- EFT1: is active in, HDA PMID:26928762; IBA | located in, HDA PMID:26928762; TAS
- YNCN0004W: located in, IC PMID:9023104
- ATG34: located in, HDA PMID:26928762
- YDR034C-A: is active in, IDA PMID:40704575
- RKR1: is active in, IBA | located in, IDA PMID:20835226; TAS; IEA
- ACO1: is active in, IBA; RCA | located in, IDA PMID:15975908; TAS
- HDA3: located in, IDA PMID:22932476
- YNCP0023W: located in, IC PMID:9023104
- YER039C-A: is active in, IDA PMID:40704575
- ALD6: is active in, RCA | located in, IDA PMID:16806052; IMP PMID:9392076
- FDH1: is active in, IBA; RCA | located in, IDA PMID:11921099
- YNCO0016W: located in, IC PMID:9023104
- ACS2: is active in, IBA; RCA | located in, IDA PMID:16857587; IDA PMID:9711835; IEA
- IMT3: located in, IC PMID:9023104
- SCS22: located in, HDA PMID:26928762
- YNCL0047W: located in, IC PMID:9023104
- ATG19: located in, HDA PMID:26928762
- ENO1: is active in, RCA | located in, HDA PMID:26928762
- YNCO0029C: located in, IC PMID:9023104
- CDC26 (anaphase promoting complex subunit CDC26): located in, IDA PMID:22932476
- GLR1: is active in, IBA; RCA | located in, IDA PMID:23613772
- DEF1: is active in, IDA PMID:23993092
- YNCC0008W: located in, IC PMID:9023104
- MSN2: located in, IDA PMID:12093809; IDA PMID:12732613; IDA PMID:9472026
- KIN28: located in, IDA PMID:22932476
- PEF1: located in, IDA PMID:22792405
- ROD1: is active in, IBA | located in, HDA PMID:26928762
- CRS1: located in, IDA PMID:31350340
- PEX5: is active in, IDA PMID:15283676; IBA | located in, IDA PMID:8858166; TAS; IEA
- ARF3 (Arf family GTPase ARF3): located in, HDA PMID:26928762
- YNCC0009C: located in, IDA PMID:8915539
- RFC4: located in, IDA PMID:22932476
- KES1: is active in, IBA | located in, HDA PMID:26928762
- YNCK0007W (tRNA-Lys): located in, IDA PMID:8915539
- LSB5: located in, HDA PMID:26928762
- YNCH0001W (tRNA-His): located in, IC PMID:9023104
- TRR4: located in, IC PMID:9023104
- CAF130: located in, HDA PMID:26928762
- YML131W: located in, HDA PMID:26928762
- ATG8: located in, IDA PMID:11149920; HDA PMID:26928762
- DOA4: located in, HDA PMID:26928762
- SNF11: located in, IDA PMID:22932476
- YNCJ0014C: located in, IC PMID:9023104
- YNCB0001W: located in, IC PMID:9023104
- ARF1: located in, HDA PMID:26928762
- ATG5: located in, IDA PMID:11897782; HDA PMID:26928762
- SEC53: is active in, IBA; RCA | located in, IDA PMID:3905826
- PDP3 (Pdp3p): located in, IDA PMID:22932476
- PEX1: is active in, IBA | located in, HDA PMID:26928762; TAS; IEA
- MDY2: located in, NAS PMID:20850366; TAS; IEA
- YNCO0008W: located in, IC PMID:9023104
- PEX21: located in, IDA PMID:9864360; IEA
- FRD1: located in, IDA PMID:9587404
- PMA1: located in, HDA PMID:26928762
- UGA1: is active in, RCA | located in, IDA PMID:23740823
- YNCG0034W: located in, IC PMID:9023104
- GIS1: located in, IDA PMID:22932476
- YNCL0034W: located in, IC PMID:9023104
- YHR175W-A: is active in, IDA PMID:40704575
- YNCG0022W: located in, IC PMID:9023104
- EGO4: located in, IDA PMID:26206314
- FMO1: located in, HDA PMID:26928762
- YNCG0032W: located in, IC PMID:9023104
- OSH3: is active in, IBA | located in, HDA PMID:26928762
- YNCI0011W: located in, IC PMID:9023104
- PYC1: is active in, IBA; RCA | located in, IDA PMID:196563; IDA PMID:2665820
- IMT1: located in, IC PMID:9023104
- YNCE0025C: located in, IC PMID:9023104
- YNCC0001C: located in, IC PMID:9023104
- VAC8: located in, HDA PMID:26928762
- NUP82 (linker nucleoporin NUP82): located in, IDA PMID:22932476
- SUF8: located in, IC PMID:9023104
- YNCD0029C: located in, IDA PMID:8915539
- SUP16: located in, IC PMID:9023104
- TRS33: located in, HDA PMID:26928762
- SUP4: located in, IC PMID:9023104
- RFA1: located in, IDA PMID:22932476
- SCC2: located in, IDA PMID:22932476
- YNCL0049C: located in, IC PMID:9023104
- NSG1: located in, IDA PMID:22932476
- TRX2: is active in, IBA | located in, IDA PMID:8603912
- YNCH0003C: located in, IC PMID:9023104
- YNCL0044W: located in, IC PMID:9023104
- YNCH0004C: located in, IC PMID:9023104
- YNCN0006W: located in, IC PMID:9023104
- URA3: is active in, IBA; RCA | located in, IDA PMID:18812321
- RPN11: located in, IDA PMID:19773362 | is active in, IDA PMID:20550582
- ATG1: is active in, IBA | located in, HDA PMID:26928762; IDA PMID:9190802
- RGM1: located in, IDA PMID:22932476
- GCD7: located in, HDA PMID:26928762; IEA
- YNCJ0005C: located in, IC PMID:9023104
- PCD1: located in, HDA PMID:26928762
- PSR1: located in, HDA PMID:26928762
- SPT14: located in, HDA PMID:26928762
- YNCN0003W: located in, IC PMID:9023104
- TFB1: located in, IDA PMID:22932476
- SHP1: is active in, IBA | located in, HDA PMID:26928762
- TAF6 (TATA-binding protein-associated factor TAF6): located in, IDA PMID:22932476
- MOT3: located in, IDA PMID:22932476
- YNCD0016C: located in, IDA PMID:15706032
- PLS1: located in, IDA PMID:35563734; IEA
- SPR28: is active in, IBA | located in, HDA PMID:26928762
- YNCP0018C: located in, IC PMID:9023104
- NUC1: located in, IDA PMID:31266891
- LOT6: is active in, IBA | located in, IDA PMID:17298444
- YNCK0005C: located in, IC PMID:9023104
- SKI7: located in, HDA PMID:26928762
- PET18: is active in, IBA | located in, IDA PMID:16850348
- YNCK0021W: located in, IC PMID:9023104
- GLN3: located in, IDA PMID:12140287
- SEC14: located in, IDA PMID:12869188; IDA PMID:2466847; HDA PMID:26928762
- GPM1: is active in, IBA; RCA | located in, IDA PMID:3332961
- MLF3: located in, HDA PMID:26928762
- MCA1: located in, IDA PMID:24855027
- ATG7: located in, IDA PMID:10233150; HDA PMID:26928762
- YNCI0007C: located in, IDA PMID:8915539
- YNCE0005W (tRNA-Ser): located in, IC PMID:9023104
- PDR18: located in, HDA PMID:26928762
- SNF6: located in, IDA PMID:22932476
- DJP1: is active in, IBA | located in, IDA PMID:9679141; IEA
- MPE1: located in, IDA PMID:22932476
- IDI1: is active in, RCA | located in, HDA PMID:26928762
- LST7: is active in, IBA | located in, HDA PMID:26928762
- YNCI0009W: located in, IC PMID:9023104
- YNCJ0017C: located in, IC PMID:9023104
- RPN9: is active in, IBA | located in, IDA PMID:22932476
- YKT6: located in, HDA PMID:26928762
- YNCJ0015W: located in, IC PMID:9023104
- CHS6: located in, HDA PMID:26928762
- AIM39: located in, HDA PMID:26928762
- SUP5: located in, IC PMID:9023104
- YNCG0027W: located in, IC PMID:9023104
- YNCL0001W (tRNA-Pro): located in, IC PMID:9023104
- VPS9: is active in, IBA | located in, IDA PMID:23612966; HDA PMID:26928762; IDA PMID:8628304
- SUP2: located in, IC PMID:9023104
- YNCJ0026W: located in, IC PMID:9023104
- NCE101: located in, HDA PMID:26928762
- YNCJ0013C: located in, IC PMID:9023104
- YNCE0013W: located in, IC PMID:9023104
- SUF7: located in, IC PMID:9023104
- TRM7: located in, ISS
- TDH1: is active in, IBA; RCA | located in, IDA PMID:11158358; HDA PMID:26928762; IEA
- PSR2: located in, HDA PMID:26928762
- VPS75: located in, IDA PMID:22932476
- YNCE0021C: located in, IC PMID:9023104
- PEX28: located in, HDA PMID:26928762
- SPP41: located in, IDA PMID:22932476
- YNCG0020C: located in, IC PMID:9023104
- SLT2 (mitogen-activated serine/threonine-protein kinase SLT2): located in, HDA PMID:26928762
- SUF20: located in, IC PMID:9023104
- YNCB0018W: located in, IC PMID:9023104
- IPA1: is active in, IBA | located in, IDA PMID:29519818
- YNCL0050C: located in, IC PMID:9023104
- YNCL0008W: located in, IC PMID:9023104
- LOH1: located in, HDA PMID:26928762
- SGT2: located in, NAS PMID:20850366; TAS

Genes annotated directly: is active in, IBA (168):
AHA1, AIM17, ART10, ASC1, BCY1, BEM4, BTT1, BUD17, BUD32, CDC11, CDC15, CDC55, CGI121, CKA1, CKA2, CSE1, CTR86, DAK1, DAK2, DPS1, DSK2, DXO1, ECM30, EFB1, EFM1,
EGD1, EMI2, ESS1, FBP26, GAL3, GCY1, GDI1, GID8, GOR1, GPM2, GPM3, GRX4, GUS1, HAM1, HCH1, HES1, HSC82, HSL7, HSP82, HTS1, HUB1, IKI1, IKI3, KAP114, KAP120,
LAP2, LOG1, LOT5, LTV1, LYS5, MAG2, MAP1, MES1, MIP6, MMF1, NAM8, NCP1, NFS1, NGK1, NMD5, OPI10, OSH2, OSH6, OTU1, OXP1, PAB1, PES4, PFK26, PFK27, PLB1,
PLB2, PLB3, PPH21, PPH22, PPT1, PRE1, PRE3, PRE4, PRE9, PRX1, PSK1, PSK2, PTH2, PUP3, RAD23, RBK1, REH1, REI1, RHO1, RHO2, RHO4, RKM1, RKM2, RKM4, RKM5,
RLI1, RMA1, RPG1, RTR1, RTR2, SAP155, SAP185, SAP190, SAP4, SBA1, SDD2, SHS1, SLF1, SNU114, SNZ1, SNZ2, SNZ3, SOL1, SOR1, SOR2, SPO1, SRO9, SRP54, SRX1, SSA4,
SSB1, SSB2, SSE1, SSE2, SSZ1, STE23, SWH1, SXM1, SYH1, TEL2, TEP1, THI22, TIF6, TIP41, TMA46, TMA64, TML25, TPD3, TPK1, TPK3, TRX3, TSA2, UBC12, UBP1, UBP10,
UBP11, UBP13, UBP14, UBP2, UBP7, UBP9, YDL124W, YGL185C, YHR033W, YHR138C, YJR096W, YLR126C, YLR345W, YMR209C, YNL092W, YPL113C, YPR1, YSA1

Genes annotated directly: is active in, RCA (346):
CTA1, PAN6, TSC10, INP53, GLN1, LYS2, MET14, LAT1, ADH4, SCS7, GDB1, DPP1, HEM14, INP52, ASP3-1, AAT1, ECI1, STT4, ALG8, ERG27, SHM1, BNA5, ARG2, PHS1, SUC2,
MET8, FOL1, RIB5, ECM31, HIS5, CAT5, DDP1, DAL3, COQ1, ADE4, TRP3, NMA1, ILV1, YMR1, LCB1, PDA1, TPI1, DGA1, HIS4, FAB1, HFA1, MAE1, ARO3, ERG11, COQ3,
IPT1, APT2, COQ5, FMN1, URA6, CPA2, BIO3, CIT3, INO1, BAT2, SHM2, DUT1, ASP3-2, TRP5, ADH3, CAB3, PHA2, HEM15, EKI1, YPC1, POX1, ERG1, HFD1, AMD1, GLC3,
ERG7, SER33, ALD3, HOM6, NTH1, ELO2, RKI1, CEM1, MET2, MCT1, GPT2, CAT2, IDP3, SLC1, TPS2, ADK2, GSH1, FAU1, URA10, FOL2, ALG7, GPP2, RIB4, BIO4, BNA4,
LRO1, DPL1, ISN1, CHO2, PGS1, CIT2, ICL1, PAN5, PRS3, CKI1, FAA1, DGK1, KCS1, MRI1, GUK1, ALG12, MSS4, PDB1, HEM3, PSD1, ADE12, RIB1, ARG7, ERG25, PSD2,
THR4, INP51, BIO2, ERG9, ARG82, LYS12, ABZ2, LPP1, URA5, CRD1, ILV3, ADE6, DPH5, ERG8, ALG11, NRK1, CDA2, COQ2, ALG2, GTT2, CHS2, PIK1, LPD1, CDA1, CAB4,
BAT1, URK1, NMA2, PRS2, FUR1, HIS2, GUT1, AUR1, ARG8, FMS1, PRS1, ECM38, HIS6, POT1, VHS3, MDH1, ABZ1, LCB2, LCB4, ERG6, CHA1, PUT2, ARO9, BNA3, RIB7,
DAL2, DIE2, AAH1, MDH3, ARO4, GLT1, ALG1, STR3, SER2, FAA4, URA7, MET1, PLC1, ARO1, IMD3, ASP3-4, YHL012W, ARO7, TES1, DAL1, SCT1, LYS9, GAL7, INM1, ADH5,
SIS2, THR1, FIG4, GLG2, ERG13, OLE1, HPT1, FAA2, INM2, PIS1, PUT1, LSB6, LYS21, HIS1, YDC1, PNC1, ADE1, GLO4, SER3, BNA2, GPX2, QNS1, TYR1, GCV2, FAT1,
PCM1, HIS3, GPP1, URA1, CAB2, PRS4, AYR1, FOX2, CDC19, PSA1, CYS4, CTT1, PDX3, ADE2, LYS1, DFR1, ARA2, SPO14, LEU4, MET5, ADE8, ALD2, ERG2, ALG6, YAT1,
NDI1, INP54, SUR2, OAR1, ERG3, HIS7, HMG2, OPI3, URA8, ASP1, GEP4, CPT1, ERG4, IMD2, ALG9, ADH1, GSY1, GFA1, FCY1, CHS1, CDC8, SGA1, ERG5, ASP3-3, STR2,
BNA1, LCB3, SAC1, TSC13, MET3, CHO1, THI13, ELO3, ARO8, ERG26, ALD5, ALO1, PHO3, IFA38, LEU9, APT1, ILV5, BDH1, CYS3, SOD2, HEM1, ARG56, LYS4, ERG24, GCV1,
BNA7, XPT1, ADI1, CDS1, GTT1, DUR12, COQ6, GLO1, UGA2, URA4, SER1, PRS5, HMG1, ALG5, TAL1, GNA1, LYS20, IPK1, TRP1, ADH2, DUG1, BTS1, TPS1, UTR4, ECT1,
IMD4, ALD4, ALG3, PYK2, SIR2, GLG1, CHS3, YSR3, BNA6, EPT1, DPM1, IDP1, SPE1, CPA1, FAA3, ISC1, MET17, UGP1, GLO2, PCT1, DCI1

Genes annotated directly: located in, IEA (71):
- ANY1 (Any1p)
- ATG20 (Atg20p)
- BET5 (TRAPP subunit BET5)
- CCT2 (chaperonin-containing T-complex subunit CCT2)
- CDC50 (aminophospholipid translocase regulatory protein CDC50)
- CHC1 (clathrin heavy chain)
- ENT3 (Ent3p)
- ENT5 (Ent5p)
- FPY1 (flavin adenine dinucleotide pyrophosphatase)
- GEA1 (Arf family guanine nucleotide exchange factor GEA1)
- GGA2 (phosphatidylinositol 4-phosphate-binding protein)
- HYP2 (translation elongation factor eIF-5A)
- LAA1 (AP-1 complex accessory protein LAA1)
- MKK1 (mitogen-activated protein kinase kinase MKK1)
- MON2 (Mon2p)
- MVP1 (Mvp1p)
- PEP1 (type I sorting receptor)
- PEP12 (SNAP receptor PEP12)
- PEP3 (tethering complex subunit PEP3)
- PEP5 (tethering complex subunit PEP5)
- PEP7 (phosphatidylinositol-3-phosphate binding protein)
- PEP8 (retromer subunit PEP8)
- PTC2 (type 2C protein phosphatase PTC2)
- PTM1 (Ptm1p)
- PXP2 (Pxp2p)
- RCY1 (Rcy1p)
- REV1 (deoxycytidyl transferase)
- RGP1 (Rgp1p)
- RQT4 (Rqt4p)
- SMD2 (mRNA splicing protein SMD2)
- SMD3 (mRNA splicing protein SMD3)
- SNC1 (SNAP receptor SNC1)
- SNC2 (SNAP receptor SNC2)
- SNX41 (Snx41p)
- SYN8 (syntaxin)
- SYS1 (Sys1p)
- TDA3 (Tda3p)
- TLG1 (Tlg1p)
- TLG2 (t-SNARE syntaxin TLG2)
- TRS120 (TRAPPII-specific subunit TRS120)
- TRS130 (transport protein particle complex II subunit TRS130)
- TRS20 (TRAPP subunit TRS20)
- TRS23 (TRAPP subunit TRS23)
- TRS65 (Trs65p)
- UBA4 (Uba4p)
- VPS13 (membrane morphogenesis protein VPS13)
- VPS16 (tethering complex subunit VPS16)
- VPS17 (retromer subunit VPS17)
- VPS21 (Rab family GTPase VPS21)
- VPS29 (retromer subunit VPS29)
- VPS35 (retromer subunit VPS35)
- VPS501 (sorting nexin family protein)
- VPS54 (Vps54p)
- VPS55 (Vps55p)
- VPS68 (Vps68p)
- VTH1 (signal sequence-binding protein)
- VTH2 (signal sequence-binding protein)
- VTI1 (v-SNARE protein VTI1)
- YDR341C (arginine--tRNA ligase)
- YEF3 (translation elongation factor EF-3)
- YGL159W (uncharacterized protein)
- YHL017W (uncharacterized protein)
- YNR065C (uncharacterized protein)
- YNR066C (uncharacterized protein)
- YOR387C (uncharacterized protein)
- YPT1 (Rab family GTPase YPT1)
- YPT31 (Rab family GTPase YPT31)
- YPT32 (Rab family GTPase YPT32)
- YPT52 (Rab family GTPase YPT52)
- YPT53 (Rab family GTPase YPT53)
- YPT7 (Rab family GTPase YPT7)

Genes annotated directly: is active in, IBA; RCA (63):
- PGM1 (phosphoglucomutase PGM1)
- CDC21 (thymidylate synthase)
- MIS1 (trifunctional formate-tetrahydrofolate ligase/methenyltetrahydrofolate cyclohydrolase/methylenetetrahydrofolate dehydrogenase MIS1)
- XYL2 (D-xylulose reductase XYL2)
- HEM4 (uroporphyrinogen-III synthase HEM4)
- MET6 (5-methyltetrahydropteroyltriglutamate-homocysteine S-methyltransferase)
- ZWF1 (glucose-6-phosphate dehydrogenase)
- ACO2 (aconitate hydratase ACO2)
- ADO1 (adenosine kinase)
- THI3 (branched-chain-2-oxoacid decarboxylase THI3)
- GUD1 (guanine deaminase)
- VIP1 (inositol polyphosphate kinase VIP1)
- BUD16 (putative pyridoxal kinase BUD16)
- SPE2 (adenosylmethionine decarboxylase SPE2)
- TRP4 (anthranilate phosphoribosyltransferase)
- ASN1 (asparagine synthase (glutamine-hydrolyzing) 1)
- MET12 (methylenetetrahydrofolate reductase (NAD(P)H) MET12)
- SPE3 (spermidine synthase)
- THI21 (bifunctional hydroxymethylpyrimidine kinase/phosphomethylpyrimidine kinase)
- MET7 (tetrahydrofolate synthase)
- HEM2 (porphobilinogen synthase HEM2)
- GDH3 (glutamate dehydrogenase (NADP(+)) GDH3)
- HOM3 (aspartate kinase)
- PGM2 (phosphoglucomutase PGM2)
- ADE13 (adenylosuccinase ADE13)
- GAL1 (galactokinase)
- GSH2 (glutathione synthase)
- SOL3 (6-phosphogluconolactonase SOL3)
- SAM1 (methionine adenosyltransferase SAM1)
- ADE57 (bifunctional aminoimidazole ribotide synthase/glycinamide ribotide synthase)
- GND2 (phosphogluconate dehydrogenase (decarboxylating) GND2)
- MEU1 (S-methyl-5-thioadenosine phosphorylase)
- SFA1 (bifunctional alcohol dehydrogenase/S-(hydroxymethyl)glutathione dehydrogenase)
- SAH1 (adenosylhomocysteinase)
- TKL1 (transketolase TKL1)
- ARO2 (bifunctional chorismate synthase/riboflavin reductase)
- CDD1 (cytidine deaminase)
- GDH1 (glutamate dehydrogenase (NADP(+)) GDH1)
- URA2 (bifunctional carbamoylphosphate synthetase/aspartate transcarbamylase)
- PNP1 (purine-nucleoside phosphorylase)
- GND1 (phosphogluconate dehydrogenase (decarboxylating) GND1)
- PDC5 (indolepyruvate decarboxylase 5)
- PDC6 (indolepyruvate decarboxylase 6)
- URH1 (trifunctional uridine nucleosidase/nicotinamide riboside hydrolase/nicotinic acid riboside hydrolase)
- MET10 (sulfite reductase subunit alpha)
- SAM2 (methionine adenosyltransferase SAM2)
- XKS1 (xylulokinase)
- TKL2 (transketolase TKL2)
- CAB1 (pantothenate kinase)
- PMI40 (mannose-6-phosphate isomerase PMI40)
- ASN2 (asparagine synthase (glutamine-hydrolyzing) 2)
- SPE4 (spermine synthase)
- ERG20 (bifunctional (2E,6E)-farnesyl diphosphate synthase/dimethylallyltranstransferase)
- GRE3 (trifunctional aldehyde reductase/xylose reductase/glucose 1-dehydrogenase (NADP(+)))
- ADE3 (trifunctional formate-tetrahydrofolate ligase/methenyltetrahydrofolate cyclohydrolase/methylenetetrahydrofolate dehydrogenase ADE3)
- FOL3 (dihydrofolate synthase)
- QRI1 (UDP-N-acetylglucosamine diphosphorylase)
- PGK1 (phosphoglycerate kinase)
- TRR2 (thioredoxin-disulfide reductase TRR2)
- NPT1 (nicotinate phosphoribosyltransferase)
- MET13 (methylenetetrahydrofolate reductase (NAD(P)H) MET13)
- GAD1 (glutamate decarboxylase GAD1)
- THI80 (thiamine diphosphokinase)

Genes annotated directly: located in, TAS (157):
AAC1, ATP1, ATP2, BCS1, CIA2, CYB2, CYT1, DNA2, HSP60, IDH1, MAK10, MAK3, MAK31, MET18, NPL4, OLI1, POL3, RAD3, RPL10, RPL11A, RPL11B, RPL12A, RPL12B, RPL13A, RPL13B,
RPL14A, RPL14B, RPL15A, RPL15B, RPL16A, RPL16B, RPL17A, RPL17B, RPL18A, RPL18B, RPL19A, RPL19B, RPL1A, RPL1B, RPL20A, RPL20B, RPL21A, RPL21B, RPL22A, RPL22B, RPL23A, RPL24A, RPL24B, RPL25, RPL26A,
RPL26B, RPL27A, RPL27B, RPL28, RPL29, RPL2A, RPL2B, RPL3, RPL30, RPL31A, RPL31B, RPL32, RPL33A, RPL33B, RPL34A, RPL34B, RPL35A, RPL35B, RPL36A, RPL36B, RPL37A, RPL37B, RPL38, RPL39, RPL40A,
RPL40B, RPL41A, RPL41B, RPL42A, RPL42B, RPL43A, RPL43B, RPL4A, RPL4B, RPL5, RPL6A, RPL6B, RPL7A, RPL7B, RPL8A, RPL8B, RPL9A, RPL9B, RPP2B, RPS0A, RPS0B, RPS10A, RPS10B, RPS11A, RPS11B,
RPS12, RPS13, RPS14A, RPS14B, RPS15, RPS16A, RPS16B, RPS17A, RPS17B, RPS19A, RPS19B, RPS2, RPS20, RPS21A, RPS21B, RPS22A, RPS22B, RPS23A, RPS23B, RPS24A, RPS24B, RPS25A, RPS25B, RPS26A, RPS26B,
RPS27A, RPS27B, RPS28A, RPS28B, RPS29A, RPS29B, RPS3, RPS30A, RPS30B, RPS31, RPS4A, RPS4B, RPS5, RPS6A, RPS6B, RPS7A, RPS7B, RPS8A, RPS8B, RPS9A, RPS9B, RQC1, RQC2, SBH1, TIM22,
TIM54, TOM40, TRM11, TRM112, TRM44, UBI4, XRN1

Genes annotated directly: is active in, IBA | located in, TAS (6):
- GCN2 (serine/threonine-protein kinase GCN2)
- RPS18A (40S ribosomal protein uS13 RPS18A)
- RPS18B (40S ribosomal protein uS13 RPS18B)
- RPS1A (40S ribosomal protein eS1 RPS1A)
- RPS1B (40S ribosomal protein eS1 RPS1B)
- SUP45 (translation termination factor eRF1)

Genes annotated directly: is active in, IBA; RCA | located in, IEA (4):
- GPH1 (glycogen phosphorylase)
- GUA1 (GMP synthase (glutamine-hydrolyzing))
- MVD1 (diphosphomevalonate decarboxylase MVD1)
- PGI1 (glucose-6-phosphate isomerase)

Genes annotated directly: is active in, RCA | located in, TAS (4):
RRT2, CIT1, MDE1, MET16

Genes annotated directly: located in, TAS; IEA (4):
SUI3, SUI2, MMS2, UBC13

Genes annotated directly: is active in, RCA | located in, IEA (4):
HOM2 RIB2 GSY2 ERG10

Complexes and other annotated entities (71):
- Retromer complex: located in, IEA
- Importin complex, KAP60-KAP95: located in, IDA PMID:7622450
- ESCRT-III complex: is active in, IDA PMID:29588378
- Mitochondrial respiratory chain complex II: is active in, RCA
- GID E3 ubiquitin ligase complex, GID4 variant: located in, IDA PMID:12686616
- Mitochondrial respiratory chain complex IV, COX5A variant: is active in, RCA
- Trehalose-6-phosphate synthase/phosphatase complex, tsl1 variant: located in, IDA PMID:7052008
- UBP3-BRE5 ubiquitin hydrolase complex: located in, IDA PMID:25704822
- Ornithine carbamoyltransferase arginase complex: located in, TAS PMID:205532
- Acyl-CoA ceramide synthase complex: is active in, RCA
- Fatty-acyl-CoA synthase: is active in, RCA
- [Cu-Zn] Superoxide dismutase complex: is active in, IDA PMID:11500508
- Sulfite reductase complex (NADPH): is active in, RCA
- Endosomal SNARE complex TLG2-VTI1-TLG1-SNC2: located in, IEA
- 6-phosphofructokinase complex: is active in, RCA | located in, HDA PMID:11914276
- ATG12-ATG5 complex: located in, IDA PMID:11897782
- Ribonucleoside-diphosphate reductase variant 1: is active in, RCA
- RSP5-BUL1 ubiquitin ligase complex: located in, IMP PMID:15020711
- Mannosyl phosphorylinositol ceramide synthase SUR1-CSG2: is active in, RCA
- Snf1 protein kinase complex variant SIP1: located in, IDA PMID:14966266
- Carbamoyl-phosphate synthase arginine-specific: is active in, RCA
- Endosomal SNARE complex TLG2-VTI1-TLG1-SNC1: located in, IEA
- RAD6-UBR2 ubiquitin ligase complex: located in, IMP PMID:20462952
- SCF-Saf1 ubiquitin ligase complex: located in, IDA PMID:24389104
- GARP tethering complex: located in, IEA
- Ribonucleoside-diphosphate reductase variant 2: is active in, RCA
- CLB3-CDC28 kinase complex: is active in, IDA PMID:25378463
- Endosomal SNARE complex PEP12-VTI1-SYN8-YKT6: located in, IEA
- Protein geranylgeranyltransferase type I complex: located in, IC PMID:2034682
- NatB N-alpha-acetyltransferase complex: located in, IC PMID:10545125
- Anthranilate synthase complex: is active in, RCA
- CDC48-NPL4-UFD1 AAA ATPase complex: located in, IDA PMID:12847084
- Glycine decarboxylase multienzyme complex: is active in, RCA
- Serine/threonine-protein phosphatase PP2A variant 4: is active in, ISS PMID:40891445
- Endosomal SNARE complex PEP12-VTI1-TLG1-YKT6: located in, IEA
- Superoxide dismutase 1 copper chaperone: located in, IDA PMID:9295278
- CFD1-NBP35 Fe-S cluster assembly complex: located in, IDA PMID:17401378
- CIA targeting complex: located in, IDA PMID:22678362
- Chaperonin-containing T-complex: is active in, TAS PMID:16762366
- CDC48-NPL4-VMS1 AAA ATPase complex: located in, IDA PMID:21070972
- GET4-GET5 transmembrane domain recognition complex: located in, NAS PMID:20850366
- Trehalose-6-phosphate synthase/phosphatase complex, tps3 variant: located in, IDA PMID:7052008
- Ric1-Rgp1 guanyl-nucleotide exchange factor complex: located in, IEA
- 2-(3-amino-3-carboxypropyl)histidine synthase complex: is active in, RCA | located in, TAS PMID:34154323
- SOD1-CCS1 superoxide dismutase heterodimer: located in, IDA PMID:9295278
- Endosomal SNARE complex PEP12-VTI1-SYN8-SNC2: located in, IEA
- Protein geranylgeranyltransferase type II complex: located in, IMP PMID:8232541
- Endosomal SNARE complex PEP12-VTI1-TLG1-SNC2: located in, IEA
- Serine/threonine-protein phosphatase PP2A variant 3: is active in, ISS PMID:40891445
- Acetolactate synthase complex: is active in, RCA
- NatC N-alpha-acetyltransferase complex: located in, IC PMID:10545125
- SNX4-SNX41 sorting nexin complex: located in, IEA
- Mitochondrial respiratory chain complex III: is active in, RCA
- 26S proteasome complex: is active in, IDA PMID:27417138
- UDP-N-acetylglucosamine transferase complex: is active in, RCA
- Serine/threonine-protein phosphatase PP2A variant 1: is active in, IDA PMID:40891445
- Mitochondrial 2-oxoglutarate dehydrogenase complex: is active in, RCA
- TAH18-DRE2 complex: located in, IDA PMID:19194512
- RSP5-BUL2 ubiquitin ligase complex: located in, IMP PMID:15020711
- CDC48-RAD23-UFD2 complex: located in, IC PMID:21807993
- SNX4-ATG20 sorting nexin complex: located in, IEA
- Mitochondrial succinyl-CoA synthetase complex: is active in, RCA
- SCF-Das1 ubiquitin ligase complex: located in, IDA PMID:38102142
- Eukaryotic translation initiation factor 2B complex: located in, HDA PMID:26928762
- SCF-Mdm30 ubiquitin ligase complex: located in, IDA PMID:21502136
- Endosomal SNARE complex PEP12-VTI1-SYN8-SNC1: located in, IEA
- Endosomal SNARE complex PEP12-VTI1-TLG1-SNC1: located in, IEA
- TRAPP II complex: located in, IEA
- Mitochondrial isocitrate dehydrogenase complex (NAD+): is active in, RCA
- Serine/threonine-protein phosphatase PP2A variant 2: is active in, ISS PMID:40891445
- Nascent polypeptide-associated complex, BTT1-EGD2 variant: is active in, IDA PMID:10219998

Further genes annotated to more specific terms (51):
ACP1, ANB1, CCT3, CCT4, CCT5, CCT6, CCT7, CCT8, CUE2, CUE3, DOM34, ECM9, ERR1, ERR2, ERR3, FAP1, GCN20, GRC3, HEF3, HEL2, ISD11, LAS1, LTO1, MOT2, PAT1,
PFK1, PFK2, RAT1, RDN18-1, RDN18-2, RDN25-1, RDN25-2, RDN5-1, RDN5-2, RDN5-3, RDN5-4, RDN5-5, RDN5-6, RDN58-1, RDN58-2, RNR1, RNR2, RNR3, RNR4, RPP0, RPP1A, RPP1B, RPP2A, TCP1, YAE1,
YGR054W

GO term: cytosol
The part of the cytoplasm that does not contain organelles but which does contain other particulate matter, such as protein complexes.
Identifier: GO:0005829
Parent terms: is a cellular anatomical structure; part of cytoplasm
Child terms with annotated genes: phosphopyruvate hydratase complex (5); chaperonin-containing T-complex (8); 6-phosphofructokinase complex (2); ribonucleoside-diphosphate reductase complex (4); 3-isopropylmalate dehydratase complex (1); cytosolic ribosome (175); Yae1-Lto1 complex (2); ER membrane insertion complex (6); Las1 complex (4); geranylgeranyltransferase-III complex (2); sulfurtransferase complex (4)
